Organism: Homo sapiens
Source: Harmonizome dataset HPO Gene-Disease Associations
Set type: phenotype
Association: gene-phenotype associations by mapping disease genes to disease phenotypes
Measurement: association by data aggregation

Genes (7):
DNAAF19 DNAI1 DNAI2 DNAL1 RSPH4A RSPH9 TNFSF11

Set: chronic rhinitis
A rhinitis which is persistent and long-lasting. It may occur with diseases such as syphilis, tuberculosis, rhinoscleroma, rhinosporidiosis, leishmaniasis, blastomycosis, histoplasmosis, and leprosy, all of which are characterized by the formation of inflamed lesions (granulomas) and the destruction of soft tissue, cartilage, and bone. Chronic rhinitis causes nasal obstruction, pus-filled discharge from the nose, and frequent bleeding. (Human Disease Ontology, DOID_8252)
Link: http://compbio.charite.de/hpoweb/showterm?id=HP:0002257
